# CAAUGAA

Organism: Gallus gallus
Source: miEAA, miRBase Seed family mature

microRNAs (1):
gga-miR-1564-5p
